# primary immunodeficiency syndrome due to p14 deficiency

Organism: Homo sapiens
Source: GenCC gene-disease validity submissions

Genes (1):
- LAMTOR2 (late endosomal/lysosomal adaptor, MAPK and MTOR activator 2): limited (autosomal recessive, Ambry Genetics); limited (unknown, Labcorp Genetics (formerly Invitae)) PMID:17195838 PMID:22968171; supportive (autosomal recessive, Orphanet); moderate (autosomal recessive, PanelApp Australia) PMID:17195838 PMID:24092934

Identifier: MONDO:0012559
